# GO0010038 response to metal ion

Organism: Rattus norvegicus
Source: miEAA, miRWalk GO mature

microRNAs (6):
rno-let-7d-5p, rno-miR-30a-5p, rno-miR-30b-5p, rno-miR-30c-5p, rno-miR-30d-5p, rno-miR-30e-5p
